# PE(18:3(6Z,9Z,12Z)/16:0)

Organism: Homo sapiens
Source: Harmonizome dataset HMDB Metabolites of Enzymes
Set type: metabolite
Association: protein-metabolite associations by manual literature curation
Measurement: association by literature curation

Genes (42):
- ABHD4 (abhydrolase domain containing 4, N-acyl phospholipase B)
- ATP10A (ATPase phospholipid transporting 10A (putative))
- ATP10B (ATPase phospholipid transporting 10B (putative))
- ATP10D (ATPase phospholipid transporting 10D (putative))
- ATP11A (ATPase phospholipid transporting 11A)
- ATP11B (ATPase phospholipid transporting 11B (putative))
- ATP11C (ATPase phospholipid transporting 11C (ATP11C blood group))
- ATP8A1 (ATPase phospholipid transporting 8A1)
- ATP8A2 (ATPase phospholipid transporting 8A2)
- ATP8B1 (ATPase phospholipid transporting 8B1)
- ATP8B2 (ATPase phospholipid transporting 8B2)
- ATP8B3 (ATPase phospholipid transporting 8B3)
- ATP8B4 (ATPase phospholipid transporting 8B4 (putative))
- ATP9A (ATPase phospholipid transporting 9A)
- CEPT1 (choline/ethanolamine phosphotransferase 1)
- NAPEPLD (N-acyl phosphatidylethanolamine phospholipase D)
- PEBP1 (phosphatidylethanolamine binding protein 1)
- PEBP4 (phosphatidylethanolamine binding protein 4)
- PEMT (phosphatidylethanolamine N-methyltransferase)
- PISD (phosphatidylserine decarboxylase)
- PLA2G10 (phospholipase A2 group X)
- PLA2G12B (phospholipase A2 group XIIB)
- PLA2G1B (phospholipase A2 group IB)
- PLA2G2D (phospholipase A2 group IID)
- PLA2G2E (phospholipase A2 group IIE)
- PLA2G2F (phospholipase A2 group IIF)
- PLA2G3 (phospholipase A2 group III)
- PLA2G4A (phospholipase A2 group IVA)
- PLA2G4B (phospholipase A2 group IVB)
- PLA2G5 (phospholipase A2 group V)
- PLA2G6 (phospholipase A2 group VI)
- PLD1 (phospholipase D1)
- PLD2 (phospholipase D2)
- PLD3 (phospholipase D family member 3)
- PLD4 (phospholipase D family member 4)
- PLSCR1 (phospholipid scramblase 1)
- PLSCR2 (phospholipid scramblase 2)
- PLSCR3 (phospholipid scramblase 3)
- PLSCR4 (phospholipid scramblase 4)
- PLSCR5 (phospholipid scramblase family member 5)
- PLTP (phospholipid transfer protein)
- SELENOI (selenoprotein I)

Link: http://www.hmdb.ca/metabolites/HMDB09121
